# Carcinoma, Supraglottic

Organism: Homo sapiens
Source: miEAA, HMDD precursor

microRNAs (5):
hsa-mir-19a hsa-mir-206 hsa-mir-21 hsa-mir-33a hsa-mir-375
